Organism: Homo sapiens
Source: Harmonizome dataset PFOCR Pathway Figure Associations 2024
Set type: pathway
Association: protein-pathway associations extracted from figures in published literature
Measurement: association by literature curation

Genes (8):
- IRAK1 (interleukin 1 receptor associated kinase 1)
- TRAF2 (TNF receptor associated factor 2)
- TLR2 (toll like receptor 2)
- TLR4 (toll like receptor 4)
- TRAF6 (TNF receptor associated factor 6)
- TRAF3 (TNF receptor associated factor 3)
- MYD88 (MYD88 innate immune signal transduction adaptor)
- IRAK4 (interleukin 1 receptor associated kinase 4)

Gene list: PMC11352841__F3
Probiotic targetingTLR2/TLR4 /NFKB signaling pathway to prevent inflammatory changes and mastitis (Pathway Figure Optical Character Recognition, )
Study: PMC11352841
Link: https://pfocr.wikipathways.org/figures/PMC11352841__F3.html
